# regulation of blood volume by renin-angiotensin

Organism: Rattus norvegicus
Source: Gene Ontology annotations
Aspect: biological process
Evidence codes: IDA direct assay; IEA electronic annotation; ISO sequence orthology

The process in which the renin-angiotensin system controls the rate of fluid intake and output into the blood.

Genes annotated directly (6):
- Agtr1a (angiotensin II receptor, type 1a): involved in, IEA
- Agtr1b (angiotensin II receptor, type 1b): involved in, IEA
- Agtr2 (angiotensin II receptor, type 2): involved in, IEA
- Drd3 (dopamine receptor D3): acts upstream of or within, ISO
- Nkx2-1 (NK2 homeobox 1): involved in, IDA PMID:12730191
- Ren (renin): acts upstream of or within, ISO

Further genes annotated to more specific terms (6):
- Cyba (cytochrome b-245 alpha chain)
- Agt (angiotensinogen)
- Tacr1 (tachykinin receptor 1)
- Ace2 (angiotensin converting enzyme 2)
- Mif (macrophage migration inhibitory factor)
- Rps6ka2 (ribosomal protein S6 kinase A2)

Identifier: GO:0002016
Synonyms: renin-angiotensin regulation of blood volume
Parent terms: is a regulation of systemic arterial blood pressure by renin-angiotensin
Child terms with annotated genes: renin-angiotensin regulation of aldosterone production (4); regulation of renal output by angiotensin (4); brain renin-angiotensin system (7)
